# very-low-density lipoprotein particle receptor binding

Organism: Canis lupus familiaris
Source: Gene Ontology annotations
Aspect: molecular function
Evidence codes: IBA biological aspect of ancestor; IEA electronic annotation

Binding to a very-low-density lipoprotein receptor.

Genes annotated directly (2):
- APOE (apolipoprotein E): enables, IEA
- LRPAP1 (LDL receptor related protein associated protein 1): enables, IBA; IEA

Identifier: GO:0070326
Synonyms: very-low-density lipoprotein receptor binding; VLDL receptor binding; VLDLR binding
Parent terms: is a lipoprotein particle receptor binding
